Organism: Homo sapiens
Source: miEAA, GO Annotations indirect mature

microRNAs (27):
- hsa-miR-5692b
- hsa-miR-374b-5p
- hsa-miR-410-3p
- hsa-miR-769-3p
- hsa-miR-211-3p
- hsa-miR-374a-5p
- hsa-miR-656-3p
- hsa-miR-5692c
- hsa-miR-8063
- hsa-miR-1468-3p
- hsa-miR-6754-5p
- hsa-miR-205-5p
- hsa-miR-3127-5p
- hsa-miR-335-5p
- hsa-miR-30d-5p
- hsa-miR-20a-3p
- hsa-miR-1277-5p
- hsa-miR-5011-5p
- hsa-miR-484
- hsa-miR-190a-3p
- hsa-miR-448
- hsa-miR-1285-5p
- hsa-miR-5584-5p
- hsa-miR-4441
- hsa-miR-6868-3p
- hsa-miR-369-3p
- hsa-miR-4270

microRNA set: positive regulation of cell development (GO:0010720)
